Gene set: spliceosomal snRNP assembly
Species: Homo sapiens
Database: Harmonizome dataset GO Biological Process Annotations 2023
Description: The aggregation, arrangement and bonding together of one or more snRNA and multiple protein components to form a ribonucleoprotein complex that is involved in formation of the spliceosome. (Gene Ontology, GO_0000387)
Link: http://amigo.geneontology.org/amigo/term/GO_0000387
Set type: biological process
Association: gene-biological process associations from curated gene annotations
Measurement: association by literature curation

Genes (38):
GEMIN8, TGS1, SNRPE, GEMIN7, SNRPG, GEMIN5, DDX20, GEMIN6, LSM2, PRMT5, SART3, CLNS1A, WDR77, LSM4, GEMIN2, PRMT7, SMN1, PRPF31, SRSF10, SART1, SNRPD1, GEMIN4, SNRPD2, SRSF12, TSSC4,
SNRPB, STRAP, CD2BP2, SNRPF, HNRNPC, SNRPD3, PRPF8, USP4, AAR2, PRPF19, COIL, PRPF3, PRPF6
